# MP_DECREASED_ACUTE_PHASE_PROTEIN_LEVEL

Organism: Mus musculus
Source: MSigDB 2026.2.Mm, Mammalian Phenotype Ontology

reduction in the normal levels of the series of proteins found in the blood shortly after infection and which participate in the early phases of host defense against infection

Members (10):
- Creb3l3 (cAMP responsive element binding protein 3-like 3)
- Yod1 (YOD1 deubiquitinase)
- Prf1 (perforin 1 (pore forming protein))
- Saa3 (serum amyloid A 3)
- Fgg (fibrinogen gamma chain)
- Fga (fibrinogen alpha chain)
- Gpr21 (G protein-coupled receptor 21)
- Phex (phosphate regulating endopeptidase homolog, X-linked)
- Crp (C-reactive protein, pentraxin-related)
- Il1r1 (interleukin 1 receptor, type I)

Exact source: MP:0014500
